sclerotic
Homo sapiens, Harmonizome dataset GeneRIF Biological Term Annotations

Set type: biological term
Association: gene-biological term associations from literature-supported statements describing functions of genes
Measurement: association by literature curation

Genes (16):
- CD34 (CD34 molecule)
- CD99 (CD99 molecule (Xg blood group))
- EZR (ezrin)
- FBN2 (fibrillin 2)
- GFAP (glial fibrillary acidic protein)
- KCNJ10 (potassium inwardly rectifying channel subfamily J member 10)
- KLK1 (kallikrein 1)
- MLANA (melan-A)
- MSN (moesin)
- MTOR (mechanistic target of rapamycin kinase)
- PALLD (palladin, cytoskeletal associated protein)
- PLEC (plectin)
- RDX (radixin)
- SOST (sclerostin)
- TIMP1 (TIMP metallopeptidase inhibitor 1)
- VEGFA (vascular endothelial growth factor A)
